# GAGACUG

Organism: Gallus gallus
Source: miEAA, miRBase Seed family mature

microRNAs (1):
- gga-miR-6577-3p
